Organism: Mus musculus
Source: miEAA, GO Annotations indirect mature

microRNAs (22):
mmu-let-7b-5p mmu-miR-149-5p mmu-miR-155-5p mmu-miR-15a-5p mmu-miR-181a-5p mmu-miR-190a-5p mmu-miR-190b-5p mmu-miR-1954 mmu-miR-30e-5p mmu-miR-324-3p mmu-miR-335-3p mmu-miR-340-5p mmu-miR-369-3p mmu-miR-374c-5p mmu-miR-425-5p mmu-miR-483-5p mmu-miR-494-3p mmu-miR-541-5p mmu-miR-667-3p mmu-miR-743a-3p mmu-miR-743b-3p mmu-miR-9-5p

microRNA set: positive regulation of fatty acid biosynthetic process (GO:0045723)
